microRNA set: INO80
Species: Homo sapiens
Database: miEAA, miRTarBase mature

microRNAs (33):
- hsa-miR-2276-3p
- hsa-miR-1976
- hsa-miR-6727-3p
- hsa-miR-6791-3p
- hsa-miR-4430
- hsa-miR-6829-3p
- hsa-miR-3135b
- hsa-miR-4279
- hsa-miR-3652
- hsa-miR-6796-3p
- hsa-miR-1304-3p
- hsa-miR-6747-3p
- hsa-miR-6736-3p
- hsa-miR-504-3p
- hsa-miR-6836-3p
- hsa-miR-6778-3p
- hsa-miR-143-5p
- hsa-miR-19a-3p
- hsa-miR-19b-3p
- hsa-miR-3194-3p
- hsa-miR-6890-3p
- hsa-miR-6499-3p
- hsa-miR-5698
- hsa-miR-122-5p
- hsa-miR-4722-3p
- hsa-miR-6722-5p
- hsa-miR-5693
- hsa-miR-5001-3p
- hsa-miR-216a-5p
- hsa-miR-1247-3p
- hsa-miR-6787-3p
- hsa-miR-148a-3p
- hsa-miR-1206
